# Coffin-Siris syndrome 2

Organism: Homo sapiens
Source: Rat Genome Database disease ontology annotations
Evidence codes: IAGP association of genotype and phenotype

A Coffin-Siris syndrome that has material basis in an autosomal dominant mutation of the ARID1A gene on chromosome 1p36.11.

Genes annotated directly (1):
- ARID1A (AT-rich interaction domain 1A): IAGP from ClinVar; IAGP from OMIM; IAGP from ClinVar PMID:18414213; 3 more

Identifier: DOID:0070044
Synonyms: ARID1A-RELATED BAFOPATHY; ARID1A-RELATED CONDITION; autosomal dominant mental retardation 14; CSS2; INTELLECTUAL DISABILITY, AUTOSOMAL DOMINANT 14; MRD14
Parent terms: is a Coffin-Siris syndrome
